Organism: Homo sapiens
Source: Gene Ontology annotations
Aspect: biological process
Evidence codes: IDA direct assay

Genes annotated directly (1):
- MIR34A (microRNA 34a): involved in, IDA (occurs in embryonic blood vessel endothelial progenitor cell) PMID:24792364

GO term: positive regulation of blood vessel endothelial cell differentiation
Any process that activates or increases the frequency, rate or extent of blood vessel endothelial cell differentiation.
Identifier: GO:0110058
Parent terms: is a positive regulation of endothelial cell differentiation; is a regulation of blood vessel endothelial cell differentiation
Regulates: positively regulates blood vessel endothelial cell differentiation
